# ALPRAZOLAM

Organism: Homo sapiens
Source: DGIdb

Targets (30):
- GABRQ (gamma-aminobutyric acid type A receptor subunit theta): positive modulator; ChEMBL, TEND, TdgClinicalTrial
- GABRB1 (gamma-aminobutyric acid type A receptor subunit beta1): positive modulator; ChEMBL, TEND, TdgClinicalTrial
- BRD2 (bromodomain containing 2): DTC
- HPGD (15-hydroxyprostaglandin dehydrogenase): DTC
- GABRP (gamma-aminobutyric acid type A receptor subunit pi): positive modulator; ChEMBL, TEND, TdgClinicalTrial
- BRD4 (bromodomain containing 4): DTC
- GABRB2 (gamma-aminobutyric acid type A receptor subunit beta2): positive modulator; ChEMBL, TEND, TdgClinicalTrial
- GABRG2 (gamma-aminobutyric acid type A receptor subunit gamma2): positive modulator; ChEMBL, TEND, TdgClinicalTrial
- PBRM1 (polybromo 1): DTC
- TSPO (translocator protein): TEND, TTD
- CREBBP (CREB binding lysine acetyltransferase): DTC
- BRD3 (bromodomain containing 3): DTC
- GABRA5 (gamma-aminobutyric acid type A receptor subunit alpha5): modulator, positive modulator; ChEMBL, GuideToPharmacology, TEND, TdgClinicalTrial
- GABRR1 (gamma-aminobutyric acid type A receptor subunit rho1): TdgClinicalTrial
- CYP3A4 (cytochrome P450 family 3 subfamily A member 4): PharmGKB
- CXCL8 (C-X-C motif chemokine ligand 8): NCI
- GABRA2 (gamma-aminobutyric acid type A receptor subunit alpha2): modulator, positive modulator; ChEMBL, GuideToPharmacology, TEND, TdgClinicalTrial
- GABRR2 (gamma-aminobutyric acid type A receptor subunit rho2): TEND, TdgClinicalTrial
- CYP3A5 (cytochrome P450 family 3 subfamily A member 5): PharmGKB
- BRDT (bromodomain testis associated): DTC
- GABRB3 (gamma-aminobutyric acid type A receptor subunit beta3): positive modulator; ChEMBL, TEND, TdgClinicalTrial
- GABRA3 (gamma-aminobutyric acid type A receptor subunit alpha3): modulator, positive modulator; ChEMBL, GuideToPharmacology, TEND, TdgClinicalTrial
- GABRD (gamma-aminobutyric acid type A receptor subunit delta): positive modulator; ChEMBL, TEND, TdgClinicalTrial
- GABRA1 (gamma-aminobutyric acid type A receptor subunit alpha1): modulator, positive modulator; ChEMBL, GuideToPharmacology, TEND, TdgClinicalTrial
- GABRG3 (gamma-aminobutyric acid type A receptor subunit gamma3): positive modulator; ChEMBL, TEND, TdgClinicalTrial
- GABRG1 (gamma-aminobutyric acid type A receptor subunit gamma1): positive modulator; ChEMBL, TEND, TdgClinicalTrial
- GABRA6 (gamma-aminobutyric acid type A receptor subunit alpha6): positive modulator; ChEMBL, TEND, TdgClinicalTrial
- GABRA4 (gamma-aminobutyric acid type A receptor subunit alpha4): positive modulator; ChEMBL, TEND, TdgClinicalTrial
- GABRE (gamma-aminobutyric acid type A receptor subunit epsilon): positive modulator; ChEMBL, TEND, TdgClinicalTrial
- GABRR3 (gamma-aminobutyric acid type A receptor subunit rho3): TEND, TdgClinicalTrial
